Organism: Homo sapiens
Source: Enrichr library Rummagene transcription factors
Set type: gene sets mined from supplementary tables of open-access papers
Resource: https://rummagene.com/

Genes (240):
PIM1 CD28 MRAS SOCS4 IL19 MET MAP2K2 CCL27 CD70 IL1R1 CXCL3 MAPK3 TNFRSF1B BMP4 TNFSF4 TNFRSF18 KRAS TNFRSF10C IL5RA CCL11 CXCL13 IL10RB TNFSF11 BMP2 CCL21
ANGPT2 CCL28 TNFRSF17 CCL17 MAPK10 IL10RA SOCS5 CCR5 TNFAIP6 IL2RG CD80 IL10 CCR4 TNFRSF21 IL16 MAP2K7 PF4 CCL4L2 MAP2K5 IL2RB CCL4L1 SOCS3 FASLG IL11 RRAS2
BRAF IL3 MAPK13 IL3RA OSM CER1 IL2 CXCL9 IL12B CCL22 IL18 RAF1 ACVRL1 IL12A BMPR1B TNFRSF1A BMP3 CX3CR1 CCL18 CCR10 TNFRSF14 CD40 CXCL12 TNFRSF10D BMP8B
BMP8A TNFRSF12A IL7R CD27 TNFSF13B TNFRSF4 XCL2 CCL2 CDKN1A CD2 CCL3L1 IL20RA CXCL2 IL17RA IL9R BMP6 ARAF BMP5 ACVR1 IL20 CDC25A IL17A MAP2K6 CCR2 DAP
LIF ACVR2B TIE1 XCL1 CCR6 CCL25 CCL8 PF4V1 STAT3 TNFSF12 BMP15 CCL4 ANGPT1 LTA CX3CL1 MAPK8 CXCR5 SOCS2 CCL7 NPTN CXCL5 CCL23 MAP3K11 IL24 TNFSF10
CSF2RA CCR9 CSF3R MAPK14 MAPK9 MAPK11 HRAS IL18R1 CD40LG TNFRSF11A MAP3K9 ANGPT4 IL15RA TNFSF18 BCL2 IL23A IL21 CD4 IL5 CCL5 XCR1 CXCL11 CCL26 TNFRSF25 JAK2
TNFSF8 ANGPTL1 IL13 IL2RA TNFRSF13B CSF3 HRH4 LIFR BMPR1A IL12RB2 SOCS1 MAPK1 NGFR TNFRSF9 BMP1 IL6 TNFRSF10B PIP CSF1 CXCR2 TEK CXCL6 CXCL14 IL1B IL23R
FAS TNFRSF10A IL6R CSF2 CCRL2 BMPR2 RAC1 MAPK12 RRAS CSF1R MAP2K4 IL9 TNFRSF8 HGF CXCL16 CXCL10 TNFSF12-TNFSF13 IL15 IL12RB1 TNFSF14 CCR1 IL22 TYK2 CCR7 IL7
CCL15 SRC IL4 TGFB3 CCL24 CXCL1 BAX IL17RC IL13RA2 CCL13 CXCR4 PAK1IP1 IL13RA1 CCL3L3 CXCR1 CCL20 CCR8 TNFRSF13C BMP7 CCL19 CXCR3 CSF2RB IL22RA1 TNF CCL1
IL1A BTK CCR3 MAP2K3 IL4R MAP2K1 CCL3 TNFSF9 TNFSF13 BMP10 IL11RA CXCR6 NRAS MAP3K10 OSMR

Gene set: PMC4259415-oncotarget-05-10198-s002.xlsx-Sheet1-STAT3 Pathway STAT3
Study: PMC4259415
